Organism: Homo sapiens
Source: Enrichr library Enrichr Submissions TF-Gene Coocurrence
Set type: genes that most often occur with a transcription factor in gene lists submitted by users
Resource: http://amp.pharm.mssm.edu/Enrichr

Genes (299):
JUNB MYO18A BHLHE40 ALDOA SMARCC2 CREBBP POLR2A MYO1C GPI EP400 NUCLEOLIN NEURL1 NASP BRCA1 SMAD3 GNAS COL18A1 POLR1G LTBP4 SLC7A5 WNK1 DNM1 HNRNPH1 FANCA SORBS3
MAP4K4 UBR4 NFIC ARHGEF2 PTPA PTBP1 PXDN EIF4G1 CIRBP HNRNPU TLE3 FUS SEC16A JUN NCOR2 SBNO2 UBAP2L MYO9B KHSRP DUSP1 VEGFA BRD2 CAD PDPK1 UBTF
BAZ2A PLEC FASN HHAT ABL1 GSN NOL6 ABLIM1 CNOT3 TNRC18 ILF3 EWSR1 DAG1 NR4A1 GRINA PIGU DNM2 MED15 MYC DGKZ PRG2 SRRT DPYSL2 PER1 ZC3H18
BRD4 HUWE1 ATXN2 ABCA2 SFPQ WIZ HSP90AB1 CTDSP2 SQSTM1 SRRM2 CD44 ACTB LENG8 HNRNPUL1 FLNA ANKRD11 VIM ZFP36L1 CUX1 DLC1 FBF1 AHDC1 SMARCA4 DBN1 SLC1A5
SH3GLB2 PDLIM7 CNOT12 EPN1 EXOC7 NCOA3 POLR1B NAPSA EEF2 GTF2I ARID1A WBP2 ATXN2L JUP HYAL1 NCOR1 NEDD4L MELTF CHD4 RUNX1 MRTFA MRPS12 CRTC2 MINK1 KDM6B
PFKFB3 LGALS3BP PRRC2A SRRM1 PKM TNIP1 PIEZO1 SLC29A1 SCRIB PIK3R1 CHD3 FSCN1 CDKN1A FLNB DDR2 RERE INF2 ACLY AURKB SET GAPDH TPM1 FKBP5 PKN1 PSAP
NOP56 PTPRF ANXA2 LARP1 OGDH TCF3 TCOF1 PRNP HNRNPM PRDM2 CACNA1A SAFB NPPC ASPH MRPS7 FADS1 FNBP1 LGALS1 HOOK2 ITM2C DVL3 DNPEP ZBTB7A TSC2 SRCAP
RARA DNMT3A FOXK1 NR5A1 NUP214 TRIM28 LRRFIP1 HSPA8 GOLGA2 TOP2A HMGA1 EPRS1 MACF1 CLSTN1 NFIX AGRN EIF4G3 RNPS1 HOOK1 MKNK2 TRIO MED12 SF1 EHMT2 HSPB1
ITPR3 HNRNPA2B1 SCAF1 RALGDS SPEN CELSR1 SAFB2 CALR CIC MAP7D1 CPNE1 EFNA2 DOT1L KMT2B GATAD2A LTBP3 ACIN1 ARHGEF1 CHD7 PML DDIT4 MARK2 EEF1D SGK1 HGS
FN1 MAPK8IP3 ZMIZ1 DST MEF2D CCND1 MLF2 ATP2A2 SMARCA2 CSNK1E PRKCSH PTP4A3 GSE1 ATN1 PDE4DIP ABR ARHGDIA NOTCH1 ACTN1 RREB1 NDRG1 BAIAP2 DAB2IP MCM7 CROCC
VARS1 PRRC2B ID1 MKI67 HDAC7 DIDO1 EGR1 LMNA MAZ PITRM1 TRAF3 GRN RAI1 BAG6 NUMA1 TNK2 GIT1 RAPGEF1 CDC25B TINAGL1 FGFR1 ANK1 ZMYND8 ODF2 RRBP1
DDOST CHD6 LRIG1 CPSF1 RBM5 ACTN4 COLEC11 MTA1 ZYX PABPC1 MYH9 CHEK2 DNMT1 SPTAN1 AHNAK AKAP8L PLXNB2 DYNC1H1 PRRC2C EHMT1 DLGAP4 FOS HCFC1 AKT1

Set: CIZ1
